Transcription factor: NKRF (NFKB repressing factor)
Species: Homo sapiens
Database: ChEA3 tissue library, colon
Content: genes co-expressed with the factor in samples of this tissue

Co-expressed genes (300):
ERCC6L, YRDC, ATP6V1E2, ADNP2, CDC25A, DHX9, YWHAG, ETF1, SMG8, CCT2, UBFD1, QSOX2, GTF3C4, TCP1, HSF2, EIF2S1, PPAT, GPR3, EPOP, DBIL5P, HASPIN, STIP1, WDR75, CBX8, CCT4,
RSL1D1, CCT8, FOXD1, ABCE1, GPR75, PLD6, RRN3, PRPF4, NPM1, SLC3A2, MCM2, RAD23B, DBF4, WDCP, RFWD3, TEX10, UTP18, EXOSC9, NCAPG2, UTP14A, TWNK, C1QBP, ULBP3, KLHL15, ZBTB6,
ZKSCAN4, SET, DNAJC2, NEMP1, HSP90AB1, FBXO45, NAA15, TCEA1P4, NUP153, DDX21, PPP2CA, ZNF146, CNTF, GEMIN4, RACGAP1, YBX1, XPO5, NAT10, CSNK2A2, NOP2, NUP188, METAP2, WDR43, TMEM81, CYB5D1,
CCT6A, ZNF670, ESF1, EZH2, IPO5, UBQLN1, SUPV3L1, ZBTB11, HSPA4, XPO1, RANBP6, PLK4, POLG2, CCT7, NCAPG, AHCTF1, DIS3, ZSCAN21, PCGF6, RRP1B, BUD23, SSRP1, TXLNG, SLC39A6, TMEM201,
ORC1, NKIRAS1, EID2, MED26, KPNA2, FBXO5, RINT1, SNRPB, DDN, PUS7, TAF4B, ILF2, TSSK5P, ENTR1, PIP5K1A, ZNF367, SHCBP1, CTNNAL1, OVGP1, NCAPD2, POLR1F, MRM2, SUPT16H, ZNF597, SENP3-EIF4A1,
ZIC2, CAMSAP1, TTC27, RPA1, USP39, HSPD1, ALYREF, RPL6, POLR1B, ABCF2, RBAK, BYSL, INTS2, MPP3, RBM12, NRDC, SSB, GMPS, CDC6, PNO1, SOCS7, MRM3, CRKL, DYNC1LI1, MTHFD1L,
POLR2B, PMAIP1, PTPN11, DUSP4, ELAC2, GRPEL1, BTG3, MCM6, VBP1, NCAPD3, KDM1A, SF3B3, SMU1, ZNF263, POLR3G, RAN, CDCA2, MCM3, TIMM17A, ARHGAP11A, KIF14, DLGAP5, MRGBP, NOC3L, YTHDF1,
TRIM37, SLC25A32, GTPBP4, RPUSD2, CSE1L, CBARP, STIL, DDIAS, NOC2L, DEPDC1B, MAPRE1, ZC3H15, MCM4, MIEF1, PARP1, NUP93, MCM7, PRDX1, FTSJ3, HAT1, MAD2L1, UNC5A, CACYBP, SRSF1, CDK2,
GEMIN5, AEN, PHF13, NIFK, RPF2, CCNT1, TRIT1, FGF18, TRAP1, CCT6A2P, HAUS6, ERH, MASTL, CKAP5, TFDP1, EIF4H, CBFB, WDR3, SLBP, TICRR, FOXD4, NIPA1, DDX47, XRN2, NUFIP1,
CCNE1, MIS18A, CKAP2L, AURKA, BAZ1B, NOL6, YWHAQ, ALOXE3, ZNF77, POLR1E, MATCAP2, PARP2, TPX2, IPO7, RLIM, NUP98, UNG, KIF4A, ALKBH8, GZF1, LDHB, RNF4, CSNK2A1, C4orf46, ARL13B,
THAP12, CCT5, ZBTB2, DHX33, ZNF184, ZBTB39, TOPBP1, ZSCAN12P1, NMD3, RP11-573D15.1, CCSAP, FOXD4L1, ZNF286A, EXO1, PRC1, PRPS1P2, XRCC5, MTHFD2, RAE1, RLF, BUB1, FANCM, EFTUD2, H2AZ1, UBA2,
PSMB7, ULBP1, UBE2O, CSTF3, RNMT, LRRC39, MSH2, KIF23, MOSPD1, CDCA5, AHSA1, FASTKD5, ZNF317, CDCA4, NUP160, RIOK1, PBK, CEP55, ADO, ANLN, LMNB2, SERBP1, DDX10, DNMT1, PPP2R2A
